# LINC02076

Organism: Homo sapiens
Source: Enrichr library lncHUB lncRNA Co-Expression
Set type: genes whose expression correlates most with the named gene across public RNA-seq samples
Resource: https://amp.pharm.mssm.edu/lnchub/

Genes (100):
- AKAP10 (A-kinase anchoring protein 10)
- ALKBH5 (alkB homolog 5, RNA demethylase)
- AMDHD2 (amidohydrolase domain containing 2)
- ASB11 (ankyrin repeat and SOCS box containing 11)
- ATP6AP1L (ATPase H+ transporting accessory protein 1 like (pseudogene))
- ATPAF2 (ATP synthase mitochondrial F1 complex assembly factor 2)
- BNC2 (basonuclin zinc finger protein 2)
- BTG4 (BTG anti-proliferation factor 4)
- CA14 (carbonic anhydrase 14)
- CABLES1 (Cdk5 and Abl enzyme substrate 1)
- CCDC140 (CCDC140 long non-coding RNA)
- CCDC144NL (CCDC144A N-terminal like (pseudogene))
- CDPF1 (cysteine rich DPF motif domain containing 1)
- CEMP1 (cementum protein 1)
- CLCN7 (Cl-/H+ antiporter 7)
- COPS3 (COP9 signalosome subunit 3)
- DET1 (DET1 partner of COP1 E3 ubiquitin ligase)
- DRG2 (developmentally regulated GTP binding protein 2)
- ELAC2 (elaC ribonuclease Z 2)
- ELFN1 (extracellular leucine rich repeat and fibronectin type III domain containing 1)
- EXOC3 (exocyst complex component 3)
- FAM53B (family with sequence similarity 53 member B)
- FAT3 (FAT atypical cadherin 3)
- FLCN (folliculin)
- FLII (FLII actin remodeling protein)
- FLYWCH1 (FLYWCH-type zinc finger 1)
- GAPDHS (glyceraldehyde-3-phosphate dehydrogenase, spermatogenic)
- GID4 (GID complex subunit 4 homolog)
- GPR143 (G protein-coupled receptor 143)
- GPR161 (G protein-coupled receptor 161)
- GYPC (glycophorin C (Gerbich blood group))
- HACD1 (3-hydroxyacyl-CoA dehydratase 1)
- HEXIM2 (HEXIM P-TEFb complex subunit 2)
- HIRIP3 (HIRA interacting protein 3)
- HSD17B14 (hydroxysteroid 17-beta dehydrogenase 14)
- HSPB2 (heat shock protein family B (small) member 2)
- KCNAB3 (potassium voltage-gated channel subfamily A regulatory beta subunit 3)
- LGI3 (leucine rich repeat LGI family member 3)
- LRRN4CL (LRRN4 C-terminal like)
- MAPK7 (mitogen-activated protein kinase 7)
- MED9 (mediator complex subunit 9)
- MEIS3 (Meis homeobox 3)
- METTL22 (methyltransferase 22, Kin17 lysine)
- MLANA (melan-A)
- MTX3 (metaxin 3)
- NAT14 (N-acetyltransferase 14 (putative))
- NFKBIL1 (NFKB inhibitor like 1)
- NPIPA2 (nuclear pore complex interacting protein family member A2)
- NPIPA3 (nuclear pore complex interacting protein family member A3)
- NPIPA5 (nuclear pore complex interacting protein family member A5)
- NPIPA8 (nuclear pore complex interacting protein family member A8)
- NT5DC3 (5'-nucleotidase domain containing 3)
- NT5M (5',3'-nucleotidase, mitochondrial)
- OR10D3 (olfactory receptor family 10 subfamily D member 3)
- OR8B4 (olfactory receptor family 8 subfamily B member 4)
- OR8B8 (olfactory receptor family 8 subfamily B member 8)
- PAX3 (paired box 3)
- PIN4 (peptidylprolyl cis/trans isomerase, NIMA-interacting 4)
- PKNOX2 (PBX/knotted 1 homeobox 2)
- PNMA3 (PNMA family member 3)
- PNMA6A (PNMA family member 6A)
- PRMT7 (protein arginine methyltransferase 7)
- PRPSAP2 (phosphoribosyl pyrophosphate synthetase associated protein 2)
- PRR3 (proline rich 3)
- RASGRP3 (RAS guanyl releasing protein 3)
- RASL12 (RAS like family 12)
- RENBP (renin binding protein)
- RGS12 (regulator of G protein signaling 12)
- RGS20 (regulator of G protein signaling 20)
- RNF112 (ring finger protein 112)
- RPTOR (regulatory associated protein of MTOR complex 1)
- RTTN (rotatin)
- SLC6A17 (solute carrier family 6 member 17)
- SLC7A4 (solute carrier family 7 member 4)
- SNX8 (sorting nexin 8)
- SOX1 (SRY-box transcription factor 1)
- SPECC1 (sperm antigen with calponin homology and coiled-coil domains 1)
- STKLD1 (serine/threonine kinase like domain containing 1)
- STX8 (syntaxin 8)
- SYDE1 (synapse defective Rho GTPase activating protein 1)
- TAS2R31 (taste 2 receptor member 31)
- TBC1D16 (TBC1 domain family member 16)
- TEX47 (testis expressed 47)
- TMEM11 (transmembrane protein 11)
- TMEM200C (transmembrane protein 200C)
- TMEM240 (transmembrane protein 240)
- TOP3A (DNA topoisomerase III alpha)
- TSPAN10 (tetraspanin 10)
- UCK1 (uridine-cytidine kinase 1)
- ULK2 (unc-51 like autophagy activating kinase 2)
- USP22 (ubiquitin specific peptidase 22)
- USP51 (ubiquitin specific peptidase 51)
- XKR5 (XK related 5)
- ZC3H10 (zinc finger CCCH-type containing 10)
- ZFHX4 (zinc finger homeobox 4)
- ZNF18 (zinc finger protein 18)
- ZNF286A (zinc finger protein 286A)
- ZNF287 (zinc finger protein 287)
- ZNF624 (zinc finger protein 624)
- ZSWIM7 (zinc finger SWIM-type containing 7)
